Factor: Thap11 (THAP domain containing 11)
Species: Mus musculus
Database: ChIP-Atlas target genes
Method: ChIP-seq peaks within 1 kb of the transcription start site, averaged over public experiments; at most 1,000 genes are listed

Genes ranked by mean peak score (798):
Banp, Phf12, Morf4l1, Btrc, Stau1, Sgsm3, Dstyk, Zscan22, Rab1a, Fyco1, Unk, St3gal2, Ddx23, Hsph1, Sharpin, Rexo2, Maf1, Dhx33, Ncln, Cpap, Snx17, Eif2b4, Naa38, Gid4, Cyb5d1,
Zfp189, Mrpl50, Tmem43, Chchd4, Specc1, M6pr, Pacc1, Dync1i2, Ndrg3, Slc35b4, Wnk1, Fcsk, Calcoco1, Cipc, Ifrd2, Atg101, Zcwpw2, Azi2, Xrn1, Srsf2, Mfsd11, Krr1, Fam193a, Chchd6, Mrpl34,
Abhd8, Smim30, Capn15, Dffa, Eapp, Ap2m1, Nup153, Cc2d1a, Brme1, Rab1b, 9430015G10Rik, Sphk2, Rpl18, Kif13b, Psma2, Mrpl32, Edem3, Wbp2, Zfp566, Pemt, Rpgrip1l, Fto, Zfp90, Phf13, Sertad3,
Chmp4b, Abcc5, Ablim2, Tpr, Odr4, Usp48, Sugp2, Armc6, Nutf2, Hexim1, Med27, Gtf3c6, Znfx1, Zfp286, Tmed9, Cenpt, Pa2g4, Pierce2, Ccpg1, Fastkd1, Zfyve19, Tex14, Dnajc17, Nedd8, Gmpr2,
Ints9, Hmbox1, Ttc13, Ormdl3, Arv1, Sfi1, Zfp41, Stk25, Ifrd1, Fbf1, Vcpip1, Arhgef1, Max, Usp5, Scrib, Prcc, Cdca3, Pcm1, Gpbp1l1, Ccdc150, Pnpla6, Kif2c, Gatb, Pcbp2, Prim1,
Gtpbp2, N4bp2l2, Tmem127, Ciao1, Zw10, Rnf115, Polr3c, Nbr1, Brca1, Qtrt2, Npl, Ncbp3, Ccdc191, B3galnt2, Pibf1, Phb1, Dis3, Rab29, Zfp169, Lcorl, Commd9, Tmem115, Mfn2, Tmem245, Gfus,
Smarcal1, Rps27a, Clhc1, 1110004F10Rik, Pdia5, Arhgap44, Rsbn1, Zim1, Pnkd, Aamp, Polr1has, Polr1h, Scaf1, Zfp2, Smpd3, Ap2s1, Timm13, Cnih4, Med11, Emsy, Zfp14, Atp5po, Kpna3, Prmt6, Nr1d1,
Jrk, Itsn1, Inpp5b, Cryzl1, Trim41, Phactr4, Sec61a1, Gspt1, Cbr4, Pradc1, Cct7, Zfyve1, Ppp1r12b, Kbtbd7, Katnal1, Smim11, Josd2, Ralbp1, Pde6d, Cops7b, Bicd2, Aak1, Wrn, Purg, Matcap2,
Jtb, Tmem11, Polrmt, Derl1, Cant1, Zfp110, Zcchc8, Dtx2, Vti1b, Nop14, Grk4, Ap5s1, Ubl3, Prdm15, Sirt2, Nfkbib, Tmtc3, Cep290, 4833439L19Rik, Cox7a2, Grk5, Cbll1, Ndc1, Xpot, Plaa,
Edem2, Zfp513, Timm22, Tmod3, Slc27a1, Snx27, Mmachc, Ccdc163, Tsnaxip1, Ranbp10, Pfdn5, Rbl2, Invs, Erp44, Bod1, Ggps1, Arid4b, Rnmt, Mrpl12, Llgl1, Mims1, Ahcy, Ift88, Nprl2, Gpank1,
Cyb561d2, Csnk2b, Ttbk2, Serbp1, Ercc1, Ipo13, Drg2, Ctdp1, Sspn, Sf3b2, Gtse1, Slc9a1, Cops4, Castor2, Zfp607b, Zdhhc16, Setmar, Map3k10, Exosc1, Eif2s2, Rpl7l1, Cfdp1, Acly, Prpf4, Cdc26,
Pus3, Pank3, Ddx25, Clpb, Cep97, Rabggta, Nek4, Ift46, Cpox, Cmas, Ubxn4, Rpia, Rida, Pop1, Ddx46, Cwc22, Ccdc90b, Vrk1, Clp1, Zfp94, Wapl, Rfx1, Tial1, Lrwd1, Cdk5,
Alkbh4, Lman2, Gtf2i, Tfeb, Rpl15, Nkiras1, Smim13, Tfb2m, Eef1akmt2, Cnst, Abl1, Rangap1, Napb, Ccdc117, Thoc3, Polr1b, Otud4, Kbtbd8, Zfp661, Dhx30, Desi2, Lztr1, Csde1, Plekha1, Fam53c,
Dcps, Abcf2, Tmem147, Tcof1, Fam168a, Men1, Xtbd1, Trmt1l, Swt1, Lta4h, Strn, Snw1, Opa1, Ccp110, Gsk3a, Wasf1, Thoc6, Myl6b, Hcfc1r1, Cdc40, Htra2, Fdps, Bub1b, Syt3, Srprb,
Polq, Pafah2, Cpsf1, Arl10, Mocs1, Clcn7, U2af1l4, Trappc3, Psenen, Dnajc7, Dnajb12, Calr3, 1700030K09Rik, Dpf1, Alg14, Wdpcp, Sesn1, Rab5c, Mdh1, Lsm10, Cep57l1, Sfxn5, Igsf9, Psmd4, Prkn,
Pacrg, Gtf2h4, Stx16, Haus6, Ctu1, Ric8b, Etfdh, Ccdc126, 4930579G24Rik, Sirt4, Dmac1, Adam22, Hsd17b4, Atl3, Tfap4, Skp2, Lmbrd2, Erdr1x, Zfp879, Wdr70, Cep128, Bcl2l12, Zfp692, Wdr59, Rnaseh2c,
Zfc3h1, Tonsl, Thap2, Trpc4ap, Ddx47, Cdk19, Zfp46, Rpp30, Rdm1, Mettl18, Got2, BC055324, Sympk, Foxa3, Fbxo48, Ap1g1, Slc12a6, Cnot1, Zfp91, Tbpl1, Rad18, Nudcd1, Lpxn, Eny2, Zcwpw1,
Ubac1, Tmed5, Ccdc18, R3hcc1l, Lrrc51, Hsbp1, Zfp691, Top3a, Smcr8, Abcb8, Poglut2, Krabd3, Kansl1, Dym, Bivm, Alkbh8, Zfp369, Peli1, Cdiptos, Cdipt, Tmem258, Slc29a2, Fen1, Ccdc77, Ubqln4,
Snapin, Slc25a19, Rabac1, Lamtor2, Xrra1, Thrap3, Spcs2, Pigu, Nudt13, Hdhd5, Fam234b, Espl1, Bub3, Zfp1, Vps50, Tmem129, Tacc3, Phlpp1, Mars1, Gemin6, Wdfy2, Snrpd1, Dcp1a, Ube2z, Mtg1,
Dcaf1, Bbs9, Asmt, Txndc9, Eif5b, Fis1, Cnot4, Zscan20, Slc38a7, Lrrc59, Lmtk3, Ptprf, Clpp, Clec16a, Borcs7, Atp5f1e, Zfp128, Skic3, Thap11, Srcap, Rpl18a, Ipo7, Arsk, Adat1, Mon1a,
Gpt2, Dync2li1, Cops8, Phf23, Fbxw11, Atp5mc1, Zfp114, Ttc41, Trak2, Timm10, Sgf29, Rab30, Kcnc3, Itpr1, Ing3, Hsp90b1, Slc9d1, Pprc1, Mrpl11, Dcun1d2, Afg1l, Zfp383, Txndc12, Mrnip, Btf3l4,
Bfar, Kctd17, Zc3h11a, Zbed6, Snrpe, Sap130, Retsat, Pabpc1, Letm1, Elmod3, Sec11c, Nup205, Dennd6b, Ywhag, Elp6, Cbx1, Akirin2, Rplp2, Mrpl44, Madd, Cdc34, Zfp712, Zfp263, Pgm2l1, Map2k6,
Zfp637, Zcchc4, Ufsp2, Dync1h1, Cfap96, Ing1, Dgat1, Ushbp1, Tmub1, Slc37a3, Ptdss2, Mvb12a, Babam1, Atxn7l2, Arl14ep, Ppp1r7, Pask, Tnfaip1, Sap30, Nmt1, Ift20, H2ac19, H2ac18, Ciao2a, Neil1,
Tmem161a, Taf8, Setd1a, Ppp1r14b, Ndufa3, Dad1, Clspn, Abhd4, Zfp84, Zfp451, Zfp354a, Trub1, Rbm17, Ndufv1, Eml6, Smug1, Prpsap1, Nfxl1, Mxi1, Cdk5rap1, Acbd5, Rexo4, Csrnp2, Adck1, Tti2,
Serpini1, Pomt2, Pdcd10, Mrpl42, Gtpbp8, Gstz1, Adipor2, Srrm2, Rpl6, Ppme1, C2cd3, BC003965, Zfp738, Ubr4, Tatdn3, Taco1, Rnf10, Nsl1, Ddb1, Srp68, H4c11, Zfyve28, Zfp420, Ubr2, Rnaseh2a,
Cfap99, Txnl4b, Sdha, Ncbp2, Fem1a, Dhx38, Ccdc127, Ncbp2as2, Zfp142, Stoml2, Fam8a1, Crebl2, Bcs1l, Zfp940, Sdccag8, Hscb, Chek2, Cep170, Uchl5, Ro60, Psmd6, Mynn, Mrps22, Chchd3, Rrs1,
Pigo, Cdip1, Usp35, Slc38a9, Polk, Kctd21, Cert1, Acadvl, Trim32, Terf2, Ptpn23, Gpd1l, Dus3l, Dctn2, Atg4c, Rubcn, Fyttd1, Ahdc1, Zfp109, Tmem59, Tceanc2, Psmc4, Mlst8, Bms1, Zswim9,
Uspl1, Trmt10a, Traf7, Tle4, Mttp, Lig4, Lig1, Abhd13, Zmat5, Uqcr10, Tbc1d7, Rbm25, Pomt1, Ctif, Vipas39, H2bc24, H2bc23, H2ac24, H2ac23, Ahsa1, Zfp949, Gosr1, Cnot8, Atp6v0b, Ammecr1l,
Mitf, Aplf, Zfp729a, Zfp146, Timm21, Rad51, Fbxo15, Zfp60, Jarid2, Trip4, Pex3, Adat2, Iftap, Clint1, Rab3gap2, Cdc16, Zfp219, Ralgapa2, Psmd11, Ppp6c, Dus1l, Atf6b, Zfp473, Ylpm1, Vrk3,
Rttn, Rad23a, H4c18, Zfp606, Srsf1, Rps27l, Rpp40, Nt5c3, Zdhhc14, Thyn1, Acad8, Cep162, Dnajc18, Tpgs1, Zfp668, Zfp646, Smarcd1, Mrps33, Ino80e, Hirip3, Dynlt2a2, Dynlt2a3, Ermardl2, Tmem208, Fbxl9,
Ksr1, H2bc4, H2ac6, Zfp748, Arpp19, Zscan12, Suco, Wrap73, Rpl10, Ppp2r5b, Fbxl19, Ddx18, Zfp180, Txlna, Coq10a, Actr1a, Zfp354c, Zfp184, Ube2n, H2bc6, Eri3, Ubap2, Tssc4, H4c14, Cox7c,
Wrnip1, Dimt1, Ppp1r12c, Mea1, Klhdc3, Glo1, Immt, Fntb, Kmt2b, Ccdc57, Pcid2, Cul4a, H4c12, Zfp446, Rad1, Brix1, Ogfod1, Nudt21, Atp13a2, H4c8, H1f2, Armc8, Myc
